Organism: Homo sapiens
Source: DSigDB
Evidence: PubChem bioassay activity

Targets (3):
- HTR2A (5-hydroxytryptamine receptor 2A)
- HTR2B (5-hydroxytryptamine receptor 2B)
- HTR2C (5-hydroxytryptamine receptor 2C)

Compound: RS-127445
